Organism: Mus musculus
Source: Gene Ontology annotations
Aspect: biological process
Evidence codes: IBA biological aspect of ancestor; IDA direct assay; IEA electronic annotation; IGI genetic interaction; IMP mutant phenotype; ISO sequence orthology; ISS sequence or structural similarity

Genes annotated directly (29):
- Atg7 (autophagy related 7): involved in, IMP (occurs in erythroblast; occurs in bone marrow) PMID:20080761; IBA; IEA; ISO
- Map1lc3b (microtubule-associated protein 1 light chain 3 beta): involved in, ISS; IBA
- Abi2 (abl interactor 2): involved in, ISO
- Arfip2 (ARF interacting protein 2): involved in, ISS; IEA; ISO
- Nipsnap2 (nipsnap homolog 2): involved in, IDA PMID:30982665; IBA; IEA; ISO
- Nipsnap1 (nipsnap homolog 1): involved in, IDA PMID:30982665; IBA; IEA; ISO
- Atg13 (autophagy related 13): involved in, IMP (part of response to mitochondrial depolarisation) PMID:21855797; IBA
- Pink1 (PTEN induced putative kinase 1): acts upstream of or within, ISO | involved in, ISO; IEA
- Vcp (valosin containing protein): involved in, IEA; ISO
- Spata33 (spermatogenesis associated 33): involved in, IMP PMID:33087875
- Phb2 (prohibitin 2): involved in, IDA PMID:28017329; IEA; ISO
- Retreg1 (reticulophagy regulator 1): acts upstream of or within, IDA (occurs in white adipocyte) PMID:31446166
- Fundc1 (FUN14 domain containing 1): involved in, IEA; ISO
- Atg4d (autophagy related 4D, cysteine peptidase): involved in, ISS; IBA; IEA; ISO
- Nipsnap3a (nipsnap homolog 3A): involved in, IBA; IEA
- Nipsnap3b (nipsnap homolog 3B): involved in, IBA; IEA
- Gba1 (glucosylceramidase beta 1): acts upstream of or within, IMP (part of autophagy) PMID:23707074
- Ulk1 (unc-51 like kinase 1): involved in, IMP (part of response to mitochondrial depolarisation) PMID:21855797; IBA
- Clec16a (C-type lectin domain family 16, member A): involved in, ISO
- Prkn (parkin RBR E3 ubiquitin protein ligase): acts upstream of or within, IGI with Clec16a PMID:24949970 | involved in, IBA; ISO; IEA
- Dram1 (DNA-damage regulated autophagy modulator 1): acts upstream of or within, IDA PMID:32582984
- Rimoc1 (RAB7A interacting MON1-CCZ1 complex subunit 1): involved in, IEA; ISS; ISO
- Arhgap26 (Rho GTPase activating protein 26): acts upstream of or within, ISO | involved in, IEA; ISO
- Bcl2l13 (BCL2 like 13): acts upstream of or within, IMP PMID:31266807; IMP PMID:39580803
- Eif2s1 (eukaryotic translation initiation factor 2, subunit 1 alpha): involved in, ISS; IEA; ISO
- Lrba (LPS-responsive beige-like anchor): involved in, ISS; IBA; ISO
- Ubxn6 (UBX domain protein 6): involved in, IEA; ISO
- Ogt (O-linked N-acetylglucosamine (GlcNAc) transferase (UDP-N-acetylglucosamine:polypeptide-N-acetylglucosaminyl transferase)): involved in, IMP (occurs in hematopoietic stem cell) PMID:33406421
- Atg4b (autophagy related 4B, cysteine peptidase): involved in, ISS; IBA; ISO

Genes annotated directly: involved in, IBA; IEA; ISO (5):
Ambra1, Atg14, Becn1, Bnip3, Sqstm1

Genes annotated directly: involved in, IBA (15):
- Atg10 (autophagy related 10)
- Atg4a (autophagy related 4A, cysteine peptidase)
- Atg4c (autophagy related 4C, cysteine peptidase)
- Atg5 (autophagy related 5)
- Atg9a (autophagy related 9A)
- Atg9b (autophagy related 9B)
- Becn2 (beclin 2)
- Gabarap (gamma-aminobutyric acid receptor associated protein)
- Gabarapl1 (GABA type A receptor associated protein like 1)
- Gabarapl2 (GABA type A receptor associated protein like 2)
- Map1lc3a (microtubule-associated protein 1 light chain 3 alpha)
- Snx30 (sorting nexin family member 30)
- Snx7 (sorting nexin 7)
- Ulk2 (unc-51 like kinase 2)
- Ulk3 (unc-51-like kinase 3)

Genes annotated directly: acts upstream of or within, ISO (6):
Rbx1 Oma1 Pptc7 Eif2ak1 Fbxl4 Dele1

Further genes annotated to more specific terms (5):
Hdac6, Mfn2, Optn, Timm23, Smurf1

GO term: mitophagy
The selective autophagy process in which a mitochondrion is degraded by macroautophagy.
Identifier: GO:0000423
Synonyms: macromitophagy
Parent terms: is a autophagy of mitochondrion; is a macroautophagy
Child terms with annotated genes: type 2 mitophagy (6)
